Organism: Homo sapiens
Source: Harmonizome dataset GWASdb SNP-Disease Associations
Set type: disease
Association: gene-disease associations by manual GWAS curation
Measurement: genetic association by data aggregation from genome-wide association and other genetic association studies

Genes (438):
KLK3, MSMB, TERT, ITGA6, KLKP1, SLC45A3, HNF1B, RGS17, ZGPAT, PDLIM5, FERMT2, ZNF652, SIDT1, AFM, RFX6, MDM4, EBF2, CLPTM1L, SHROOM2, EEFSEC, TRIM8, SLC22A3, LMTK2, ATF7IP, NOTCH4,
FARP2, EHBP1, ARMC2, KLK2, THADA, ZBTB38, KCNN3, MAGED1, KCNMA1, GRHL1, CCHCR1, MLPH, FGF10, FSHR, FOXP4, LDAH, CEP152, VWDE, KLK15, ANKRD44, HARS1, IK, GNA12, CTBP2, CTNNBL1,
GLB1, SRA1, CELSR1, PLCL1, TNRC6B, TTC7A, BOLL, PTGFRN, PCDHA4, SGCD, MOB3B, UPF2, CRACD, AKAP6, PCDHA7, PCDHGA2, GRM7, CLDN11, FLJ45872, CSMD1, BAIAP2L1, RNASE9, DNAH12, ZNF385B, ZRANB1,
COQ10B, JAZF1, EVC, CTDSPL, LRP1B, ANK2, HLA-F-AS1, TSEN2, APBB3, RFTN2, PCDHGA1, HAPLN1, CACNA2D3, PKHD1, LOC63930, PRKG1, FLVCR2, PCDHA6, PCDHA1, TMTC2, ACOXL, ABLIM1, AOPEP, ZNF280B, RMDN2,
ANXA13, TNC, CCDC178, DMC1, MALRD1, KIF13A, CELA2A, SPATA16, CALCR, GLI2, EPHA10, FAM124A, ZHX3, CNNM3, SLC51A, FARP1, BIK, ADGRF2P, GTPBP1, PLEKHA7, FYCO1, PCDHA2, CLPB, ZFAND4, CNTNAP2,
DAB1, SMAD6, WWOX, TOP1, PTPRJ, CPS1, TRAPPC9, APP, KLHL32, CNTN4, IL16, SF3B1, POFUT3, GIMAP8, ATG14, RYR1, PPP2R2B, DGKB, SMYD3, NLGN1, MAP3K21, NTNG1, MAGI1, FRMD5, SUPT3H,
EGFR, SHLD1, AIG1, MDGA2, ARFGEF1, MAP2, GALNT1, SUN2, RYR2, FAM227B, GALNT14, CDH13, LMO7, ZNF827, LINC00578, PRR16, CTNNA2, DAB2IP, FRMD4A, ENAM, ELMO1, CYP2C8, ERBB4, BMPR1B, ADAMTSL3,
PCDH9, PXDNL, CHD9, NRXN3, ZNF385D, ANKFN1, TPK1, CHST11, RAB3C, IRF2BP2, ANO2, GATA2, KIF1A, FADS2, PHACTR1, RBMS3, PARD3B, NCOR2, NSF, FHIT, GRIN2B, FGF12, PTPRD, SLC9C2, LHPP,
ALPK3, SDHAF3, DEUP1, KCNJ3, AOX2P, NRG3, LPA, PAX2, SLX9, USP45, RPS6KA2, CADM1, PTPRG, RERE, HMCN2, PEX5L, DYSF, BICC1, EGFLAM, ARHGAP8, GDF3, NBEA, FADS1, SPON1, GRID2,
DCLK1, SOX5, MEMO1, LINC00540, ARMC8, ELAVL2, NAALADL2, FSTL5, ABLIM2, HERC2, FSTL4, VTI1A, NRDC, PTPRM, SLC8B1, ESRRG, LDB2, SPMIP2, EIF3E, SEZ6L, NGEF, FBLN1, SRD5A3, TFEC, ASS1,
COL13A1, C6orf89, TMEM258, HTT, MYRF, CEP112, LOC339166, KIAA1217, GBA3, DOP1A, MACROD1, SFMBT2, KIF13B, TBC1D22A, LIMCH1, MAST4, SLC8A1, TNFSF10, PLEKHH2, FRY, GARIN1B, SERPINB11, PCDH15, LOC339862, SORCS1,
AKNAD1, CADM2, HS3ST4, UMODL1, ABCC11, SCHIP1, UNC13C, DSCAM, EYS, TTC4, BTNL8, CDH12, GLIS3, ELOVL6, TMEM132D, LUZP2, SBF2, LOC728755, ASPA, UBE2W, ASTN2, ATP6V1E1, LAMA2, WHRN, NTM,
MAD1L1, KCNB1, IQCJ, ANK1, SERINC5, UST, SLX4IP, ROBO4, PLA2G4C, TOX, PELP1, MICOS10-NBL1, SRGAP1, KMO, LYN, FAM111B, SGK1, SNCA, CNTN5, RELN, CSPP1, SEMA3E, ENTREP2, PDZRN3, SCUBE1,
ARHGAP15, SCN3A, KIF16B, SLC9A9, ERC2, NUP160, MAN2B2, SAMD3, FGF6, LRP5L, FAM163A, CD38, MACROD2, SLIT1, NXPH1, CCDC174, GALNTL6, CFAP61, ATXN1, CLIC5, PADI3, IRAK3, ICAM5, CTIF, TMEM165,
SNAP25, CLOCK, ITGB2, FRMD6, ANKS1B, ABCC5, NKAIN3, OSBPL1A, SPTBN1, TRMT9B, DCAF4, LINC01621, FAT4, CFAP299, NOX4, DLGAP1, RALYL, ZNRF1, NPHS2, ARHGAP10, SDK1, FCHSD1, SH2D4B, ACER1, RAB30,
IL18, PRKCB, GRIN3A, POU6F1, BLOC1S5-TXNDC5, PDE11A, LRCH1, ABCB5, RBFOX1, MRO, GPAT3, RPTOR, STYK1, BABAM2, TMEM167A, GARNL3, PALLD, SLC35D4, TLL1, GBP3, TEAD1, ALK, HS6ST3, ADAM23, ZFAT,
RNF141, NFIA, TACC2, UBE2S, OPRD1, E2F5, PDE4D, FASTKD4, CDKAL1, DOCK1, MBD5, LRRCC1, SCOC, SMAGP, KIAA0825, RPSAP52, MED12L, SCN9A, AUTS2, CAP2, MAPK4, FGF5, GPN1, RBFOX3, CUL5,
MICAL3, CS, SFXN1, DACH2, FMNL2, SND1, LOC145845, VWF, RNF103-CHMP3, R3HDM1, ADAMTS9, IL1RAPL1, MLLT3

Set: prostate cancer
A male reproductive organ cancer that is located_in the prostate. (Human Disease Ontology, DOID_10283)
Link: http://jjwanglab.org/gwasdb/gwasdb2/gwasdb2/go_trait/DOID:10283
